Organism: Homo sapiens
Source: Harmonizome dataset GO Cellular Component Annotations 2015
Set type: cellular component

Genes (16):
CCNB1IP1 FKBP6 HSPA2 LIG3 MLH1 MLH3 MSH4 MSH5 P3H4 RNF212 STAG3 SYCE1L SYCP2 TEX11 UBE2I WAPL

Gene list: synaptonemal complex
A proteinaceous scaffold found between homologous chromosomes during meiosis. (Gene Ontology, GO_0000795)
Link: http://amigo.geneontology.org/amigo/term/GO:0000795
